# PAK3 (p21 (RAC1) activated kinase 3)

Organism: Homo sapiens
Source: KEA3, NetworKIN library
Content: substrates predicted by NetworKIN

Predicted substrates (88):
ABCG2 ACSL4 AGTR2 AHR AKT1 APP ARFIP2 ARHGAP17 ARHGEF6 ARHGEF7 ASAP2 ATRX BAIAP2 CCNB1 CCND1 CDC42EP1 CRK CRKL CSK CUX1 DCX DLG3 DOK1 EGFR EP300
EPHA2 FGD1 FLT1 FTSJ1 GDI1 GIT2 GNG12 GRIN2A GRIN2B HDAC1 HDAC2 IGF1R ILK INSR IQGAP2 IRS1 ITGA4 ITSN1 KDM5C KIF1A LIMK1 MAP2K1 MAP2K4 MAP2K7 MYLK
MYLK2 MYOG NCK1 NF2 PAK2 PAK4 PDLIM5 PEBP1 PHF6 PIK3R1 PKN2 PLD1 PLD2 PLK1 PTK2B PTPN12 PXN RAF1 RB1 RHOA RHOB RP1 SOS1 SP1 SPHK2
SRC SRGAP1 SYN1 TIAM1 TNIK TP53 TPCN1 VCAN WIPF1 WT1 YWHAB YWHAZ ZBTB17
